Organism: Homo sapiens
Source: UniBind robust binding sites (part 7 of 7)
Method: ChIP-seq peaks with a well-placed motif match, within 1000 bases of a transcription start site; from most of the collection's experiments

Genes with a site, most supported first, continued:
RAB23, LINC00680, LOC101927293, ENSG00000283352, ENSG00000216687, KHDRBS2, PTP4A1, AL135905.1, LOC128125822, ENSG00000262651, RPL9P18, ENSG00000220483, RNA5SP208, ENSG00000227706, AL713998.4, COL19A1, COL9A1, SDHAF4, ENSG00000232389, SMAP1, NDUFAB1P1, B3GAT2, OGFRL1, MIR30A, LINC00472,
KRT19P1, ENSG00000218732, LOC100422453, KCNQ5, ENSG00000285844, ENSG00000234025, KHDC1L, KHDC1, DPPA5, ENSG00000290002, RPS6P8, DDX43, OOEP, CGAS, MTO1, EEF1A1, ENSG00000217178, COL12A1, CDC50A, TMEM30A-DT, HMGB1P39, ENSG00000200091, MYO6, HTR1B, IRAK1BP1,
HMGN3, LCA5, AL391840.3, TTK, ENSG00000218418, TPBG, ENSG00000286875, RIPPLY2, AL139232.1, MRAP2, ENSG00000216523, ENSG00000214460, ENSG00000216439, NT5E, SYNCRIP, ENSG00000271793, SNHG5, ZNF292, LOC124901355, ORC3, RARS2, AKIRIN2, ENSG00000271114, SPACA1, AL136096.1,
CNR1, ENSG00000220267, RNGTT, SRSF12, GABRR2, ANKRD6, ENSG00000220871, ENSG00000217653, CASP8AP2, LOC644269, LOC100129847, EPHA7, ENSG00000287683, UFL1, ENSG00000233797, NDUFAF4, KLHL32, MMS22L, ENSG00000283010, ENSG00000289501, FBXL4, PNISR, ENSG00000228506, USP45, PRDM13,
MCHR2, MCHR2-AS1, ENSG00000270987, ENSG00000214428, LIN28B-AS1, POPDC3, RPL35P3, ENSG00000200198, PRDM1, ATG5, CD24, MTRES1, BEND3, RNU6-1299P, SOBP, SEC63, OSTM1, NR2E1, SNX3, ENSG00000286562, LOC100506224, ENSG00000287044, FOXO3, ATP5MFP2, CD164,
AL359711.2, SMPD2, PPIL6, FIG4, AK9, GPR6, ENSG00000286691, METTL24, LOC100420531, ENSG00000213150, RNU6-957P, CDK19, ENSG00000213149, TRAF3IP2, FYN, LINC02527, TUBE1, FAM229B, Z99289.2, LAMA4, ENSG00000225580, LINC02541, LINC02880, ENSG00000216723, HS3ST5,
TSPYL1, ENSG00000217241, CALHM6, RWDD1, ENSG00000289304, RSPH4A, KPNA5, MCM9, AL137009.1, FAM184A, ENSG00000216316, TBC1D32, ENSG00000272714, ENSG00000219784, ENSG00000218180, LOC124901391, SMPDL3A, NKAIN2, RNF217, RNF217-AS1, TPD52L1, HEY2-AS1, NCOA7, HINT3, RNA5SP216,
CENPW, RNF146, ECHDC1, LOC100287856, LAMA2, ENSG00000226149, L3MBTL3, TMEM200A, EPB41L2, AKAP7, MED23, ENPP3, ENPP1, STX7, TAAR5, SLC18B1, EYA4, TCF21, TARID, TBPL1, LOC128092253, SLC2A12, RPS29P32, SGK1, LINC01010,
ENSG00000213118, LINC03002, HBS1L, AHI1, AHI1-DT, PDE7B, BCLAF1, LOC124901408, AL023284.4, MAP7, PEX7, RPL7AP37, SLC35D3, AL135902.2, IFNGR1, ENSG00000237499, ARFGEF3, LOC124900217, ECT2L, REPS1, FILNC1, ENSG00000234147, ENSG00000236822, VTA1, NMBR,
ADGRG6, ENSG00000232618, ENSG00000229036, ENSG00000276680, HYMAI, ENSG00000217027, FBXO30, EPM2A-DT, GRM1, RAB32, ADGB, ADGB-DT, AL138916.1, AL138916.2, STXBP5, STXBP5-AS1, AL031056.2, ZC3H12D, ENSG00000219553, PPIL4, AL078581.4, LOC124901526, ENSG00000220848, KATNA1, ENSG00000285889,
LRP11-AS1, LRP11, ULBP2, ULBP3, AL450344.2, ENSG00000213087, RNY4P20, ZBTB2, CCDC170, ESR1, SYNE1, FBXO5, AL080276.2, MTRF1L, IPCEF1, CNKSR3, LOC101928868, TIAM2, AL596202.1, TFB1M, ENSG00000287092, ENSG00000289830, ENSG00000220347, ARID1B, AL355297.2,
MIR4466, AL117344.2, MIR3692, SERAC1, GTF2H5, CACYBPP3, AMZ2P2, EZR-AS1, AL627422.2, ENSG00000213076, LOC124901449, ENSG00000226032, LOC112267968, FNDC1-AS1, FNDC1-IT1, WTAP, ACAT2, SOD2-OT1, SOD2, MRPL18, TCP1, PNLDC1, IGF2R, SLC22A1, ENSG00000287656,
AL109933.5, LOC112267969, AL139393.2, AGPAT4, LOC124901457, PACRG, PRKN, PACRG-AS3, ENSG00000270419, QKI, AL137005.1, AL136225.1, Z97205.2, LOC101929297, ENSG00000213536, ENSG00000280850, ENSG00000280057, RPS6KA2-IT1, RAMACL, RPS6KA2, ENSG00000231654, RNASET2, CEP43, Z94721.1, ENSG00000272980,
Z94721.3, AL121935.2, ENSG00000216966, AL353747.2, LOC102724220, LINC02538, ENSG00000287594, LOC100422263, LOC441179, ENSG00000146521, AL009178.3, LINC01558, AFDN, AL606970.2, ENSG00000234647, SMOC2, LOC107986550, ENSG00000223485, ENSG00000226445, THBS2, AL135910.1, WDR27, C6orf120, ENSG00000285733, PHF10,
ERMARD, DYNLT2, LOC154449, LOC285804, PDCD2, LINC03014, LINC03015, AC093627.7, LOC105375118, AC188617.2, AC147651.3, PRKAR1B-AS1, DNAAF5, PRKAR1B, ADAP1, COX19, MIR339, AC073957.1, GPER1, AC073094.1, MICALL2, ENSG00000225981, AC102953.2, INTS1, AC093734.1,
TMEM184A, PSMG3, PSMG3-AS1, LOC105375303, ELFN1, AC074389.3, ENSG00000205971, ELFN1-AS1, MIR4655, AC104129.1, MAD1L1, NUDT1, MRM2, ENSG00000286192, IMMP1LP3, EIF3B, ENSG00000230914, ENSG00000271163, CHST12, GRIFIN, LFNG, LOC107986760, AMZ1, GNA12, CARD11-AS1,
CARD11, AC073316.2, SDK1-AS1, AC072054.1, AP5Z1, RADIL, ENSG00000288620, RBAKDN, SLC29A4, ENSG00000188365, AC093620.1, ENSG00000290091, ENSG00000273084, LINC02983, AC092171.2, ACTB, AC006483.2, MIR6874, RNF216, ENSG00000235944, ENSG00000291099, RN7SL556P, OCM, CCZ1, SNORA80D,
AC004895.1, USP42, FAM220A, SMIM10L3, KDELR2, INTS15, ZNF853, ZNF316, AC073343.2, ZNF12, ENSG00000290835, PMS2CL, LOC107986763, GLCCI1, ENSG00000233108, ICA1, ENSG00000229970, ENSG00000244239, NXPH1, ENSG00000234356, COXFA4, AC007029.1, TMEM106B, VWDE, SSBL5P,
SCIN, LOC107986768, ENSG00000271253, ARL4A, ETV1, DGKB, MEOX2, RPL36AP29, CRPPA, LRRC72, LOC317727, ANKMY2, TSPAN13, LOC100131425, LOC105375170, ENSG00000280340, AC003986.1, POLR1F, MACC1-OT1, ITGB8-AS1, ENSG00000231525, SP8, RAPGEF5, ENSG00000234513, KLHL7,
ENSG00000230658, NUP42, AC005082.1, AC005082.2, GPNMB, RPS2P32, CCDC126, FAM221A, AC006026.3, STK31, NPY, PALS2, ENSG00000234406, ENSG00000234922, NFE2L3, RPL23P7, SNX10, ENSG00000213786, HOXA1, HOTAIRM1, ENSG00000276528, ENSG00000274396, ENSG00000274864, ENSG00000276771, ENSG00000277694,
HOXA2, HOXA5, HOXA6, HOXA-AS3, HOXA7, HOXA11-AS, HOXA11, ENSG00000273961, ENSG00000276496, ENSG00000278334, ENSG00000277966, ENSG00000278592, ENSG00000278020, AC004080.2, HOXA13, ENSG00000243766, ENSG00000276609, ENSG00000277553, EVX1, EVX1-AS, ENSG00000213783, ENSG00000224322, ENSG00000233830, CCDC86P1, ENSG00000286478,
HIBADH, JAZF1, ENSG00000234336, CREB5, AC005162.2, CHN2, AC004593.2, GTF3C6P3, PRR15, ENSG00000223813, DPY19L2P3, ENSG00000225264, WIPF3, LOC124901827, SCRN1, FKBP14, PLEKHA8, AC007036.2, ENSG00000281593, LINC01176, AC006027.1, NOD1, AC005154.4, ENSG00000196295, ENSG00000281039,
GARS1, INMT, INMT-MINDY4, ENSG00000250424, AQP1, ADCYAP1R1, ITPRID1, PDE1C, SLC25A5P5, ENSG00000229358, ENSG00000251999, RP9P, RN7SL505P, NT5C3A, BBS9, RP9, DPY19L1, DPY19L2P1, TBX20, AC009531.1, ENSG00000232736, SEPTIN7, SEPTIN7-DT, ENSG00000274328, LOC124901616,
AC083864.1, EEPD1, ENSG00000228770, ENSG00000234457, MATCAP2, AOAH-IT1, ENSG00000290087, ELMO1, SFRP4, STARD3NL, ENSG00000231916, ENSG00000226212, TRG-AS1, AMPH, CFAP144P1, YAE1-DT, YAE1, ENSG00000236015, RALA, AC004837.4, AC004837.2, ENSG00000188185, CDK13, ENSG00000259826, SUGCT,
INHBA, LINC01448, ENSG00000290065, C7orf25, HECW1, AC005537.1, LOC124901619, BLVRA, ENSG00000229497, MRPS24, URGCP, URGCP-MRPS24, UBE2D4, MIR6837, PGAM2, AC017116.1, MIR6838, AEBP1, POLD2, GCK, CAMK2B, RPL32P18, OGDH, ZMIZ2, AC013436.1,
PPIA, PURB, SNHG15, SNORA9, NACAD, FASTKD4, ELK1P1, ADCY1, SEPTIN7P2, ENSG00000291208, SYSRN, IGFBP3, LINC03211, TNS3, PKD1L1, HUS1, UPP1, VWC2, IKZF1, AC124014.1, RNU6-1091P, FIGNL1, ENSG00000290114, DDC, LOC124901632,
GRB10, RPL7L1P2, COBL, ENSG00000288798, AC005999.2, RRBP1P1, RNF138P2, ENSG00000213673, EGFR, ENSG00000280890, LOC100129276, VOPP1, AC099681.2, FKBP9P1, ENSG00000275875, ZNF713, ENSG00000249773, MRPS17, NIPSNAP2, SUMF2, PHKG1, NUPR2, AC006970.3, LOC650226, AC092447.4,
ENSG00000290193, RBM22P3, LOC100419642, MIR3147HG, ENSG00000280225, ENSG00000224484, ENSG00000233918, ENSG00000227397, LOC124906598, ENSG00000235720, AC092634.4, LINC02848, ENSG00000227910, ENSG00000287588, ZNF722, ENSG00000290564, ZNF679, BNIP3P42, ZNF680, ENSG00000213642, ENSG00000286456, EEF1DP4, MTDHP1, AC073210.3, ERV3-1,
ENSG00000289108, ENSG00000282381, ENSG00000277544, CCT6P1, LINC03006, CCT6A2P, LINC03129, RNU6-973P, VKORC1L1, TPST1, GTF2IP9, LINC00174, ENSG00000244510, LINC03011, ENSG00000179342, ENSG00000234500, RABGEF1P1, RPL35P5, LOC100996437, ENSG00000289015, RABGEF1, AC027644.3, ENSG00000271064, ENSG00000289177, GTF2IRD1P1,
ENSG00000232546, RPL31P38, TMEM248, RN7SL43P, ENSG00000291153, PMS2P4, ENSG00000228019, ENSG00000225209, GALNT17, CALN1, ENSG00000270555, RN7SL377P, POM121, AC211476.2, TRIM74, PMS2P7, STAG3L3, NSUN5, TRIM50, FKBP6, FZD9, TBL2, BUD23, DNAJC30, ENSG00000225969,
CLDN3, CLDN4, METTL27, AC099398.1, ELN, LIMK1, RFC2, CLIP2, ENSG00000287815, GTF2IRD1, ENSG00000279005, GTF2I-AS1, GTF2IRD2, RCC1L, PMS2P3, HIP1, CCL24, ENSG00000219039, POR, MIR4651, TMEM120A, ENSG00000213549, ENSG00000228829, ENSG00000290730, SRRM3,
SSC4D, POMZP3, ENSG00000214243, CCDC146, ENSG00000214439, ENSG00000291121, GSAP, ENSG00000232756, RPL13AP17, CD36, SEMA3C, DDX43P3, CACNA2D1, SEMA3E, AC074183.1, ENSG00000280325, SEMA3D, ELAPOR2, ABCB4, ABCB1, DBF4, SLC25A40, ADAM22, SRI, AC003991.1,
ZNF804B, STEAP1, FAM237B, AC002456.1, CYP51A1, CYP51A1-AS1, ANKIB1, KRIT1, ENSG00000285953, ENSG00000289027, GATAD1, TMBIM7P, ERVW-1, RNU6-10P, TFPI2, ENSG00000234695, BET1, CASD1, PPP1R9A, PON3, ENSG00000290101, PON2, ENSG00000279067, ENSG00000231764, DLX6,
DLX5, TAC1, ASNS, RPS3AP26, TMEM130, TRRAP, SMURF1, MYH16, KPNA7, ARPC1A, ENSG00000284292, LOC105375421, ARPC1B, ZNF789, ZKSCAN5, ZNF655, ENSG00000272647, TMEM225B, ZSCAN25, ENSG00000224448, CYP3A7, CYP3A7-CYP3A51P, CYP3A52P, TRIM4, LOC105375423,
ZSCAN21, ZNF3, AP4M1, MBLAC1, AC073842.2, AC073842.1, LAMTOR4, ENSG00000288976, TRAPPC14, MIR4658, STAG3, ENSG00000292277, PILRB, MIR6840, PILRA, MEPCE, SAP25, LRCH4, FBXO24, TFR2, ACTL6B, GIGYF1, POP7, EPHB4, SLC12A9,
SLC12A9-AS1, MUC12-AS1, MUC17, MOGAT3, FIS1, RNU6-1104P, MIR4285, PRKRIP1, ORAI2, ALKBH4, LRWD1, MIR5090, MIR4467, UPK3BL2, RPL7AP39, FBXL13, ARMC10, ENSG00000224415, NAPEPLD, PMPCB, PSMC2, SLC26A5, SLC26A5-AS1, ORC5, LHFPL3,
LHFPL3-AS1, ENSG00000237606, ENSG00000243352, AC005070.3, ENSG00000270764, RPL36P12, SRPK2, LOC100131785, ATXN7L1, RPL13AP16, NAMPT, NAMPT-AS1, AC005050.3, CCDC71L, PRKAR2B, BCAP29, AC004839.2, CBLL1, CBLL1-AS1, LAMB1, PNPLA8, LOC128031837, ENSG00000288640, TMEM168, GPR85,
FOXP2, TES, ENSG00000279086, MET, CAPZA2, ENSG00000277583, ENSG00000273571, ENSG00000274606, ENSG00000213050, ASZ1, CFTR, KCND2, TSPAN12, ING3, WNT16, FAM3C, ENSG00000233272, CADPS2, ENSG00000223595, IQUB, RNU6-11P, GPR37, POT1, ENSG00000224897, ZNF800,
GCC1, MIR593, RBM28, RNU7-27P, PRRT4, IMPDH1, ENSG00000273270, ENSG00000229413, ENSG00000230715, ENSG00000243679, IMP3P2, RNA5SP242, RNA5SP243, CALU, FLNC, ATP6V1F, FLNC-AS1, SPMIP1, TNPO3, TPI1P2, ENSG00000242162, SMO, AC011005.4, AHCYL2, ENSG00000286722,
NRF1, AC078846.1, RNA5SP244, LOC105375501, ENSG00000290319, UBE2H, ENSG00000244036, LINC03008, TMEM209, CPA1, MEST, MESTIT1, COPG2, AC234644.2, KLF14, LOC100133252, PODXL, PLXNA4, CHCHD3, AC008154.2, AC009276.1, AGBL3, CYREN, AC083862.3, WDR91,
ENSG00000290805, ENSG00000227073, AC091736.1, MTPN, DGKI, ENSG00000289438, ENSG00000231923, ENSG00000231931, TRIM24, ATP6V0A4, TMEM213, KIAA1549, ZC3HAV1L, ZC3HAV1, FMC1, FMC1-LUC7L2, AC083880.1, PARP12, KDM7A, KDM7A-DT, ENSG00000270512, ENSG00000241661, RNA5SP248, SLC37A3, RAB19,
ENSG00000103200, MKRN1, RN7SL771P, BRAF, MRPS33, TMEM178B, AGK, AGK-DT, ENSG00000290605, TRBV6-3, ENSG00000239944, AC244472.1, EPHB6, SOFU1, KEL, TMEM139, ENSG00000231531, FAM131B, OR2R1P, TCAF1, LOC124901766, CUL1, AC005229.4, RN7SL569P, ENSG00000286171,
AC073140.2, RNY3, PDIA4, ZNF425, RN7SL521P, ZNF282, ENSG00000215311, AC073314.1, KRABD3, SSPOP, ENSG00000280149, AC004877.1, ATP6V0E2, ENSG00000188707, REPIN1, ZNF775-AS1, LOC728743, LINC00996, GIMAP8, TMEM176A, TMEM176B, AOC1, KCNH2, NOS3, AC010973.1,
CDK5, LOC128092247, FASTK, AGAP3, H2BK1, CHPF2, AC005486.1, MIR3907, PRKAG2, ENSG00000290095, PRKAG2-AS2, ENSG00000239911, AC006017.1, YBX1P4, ENSG00000204894, SEPTIN7P6, ENSG00000270405, KMT2C, FABP5P3, CCT8L1P, XRCC2, RN7SL845P, ACTR3B, ENSG00000289146, LINC01287,
AC099552.5, ENSG00000289248, LOC105375587, AC008060.4, EN2-DT, EN2, CNPY1, AC008060.2, LINC00244, RNF32, RNF32-DT, LMBR1, NOM1, MNX1, ENSG00000243479, UBE3C, ENSG00000236018, AC006003.1, ENSG00000233038, RPL21P76, ESYT2, AC004863.1, LINC00689, VIPR2, ENSG00000229435,
ZNF596, ENSG00000223508, AC004908.2, ENSG00000288985, TDRP, AC100797.1, ERICH1, DLGAP2, AC129915.3, ENSG00000254265, AC100810.3, CLN8, KBTBD11-OT1, MIR596, LOC105377779, AC019257.9, KBTBD11, MYOM2, MIR7160, AC245187.2, ENSG00000253853, LINC03021, AC115485.1, ENSG00000254244, AC079054.1,
ANGPT2, AC018398.1, AF287957.1, MIR8055, MIR4659A, MIR4659B, FAM66B, ENSG00000291048, ERI1, MIR4660, PPP1R3B-AS1, PPP1R3B, ENSG00000248538, TNKS, MIR124-1, MSRA, ENSG00000260093, AC034111.2, RP1L1, LOC101929269, AF131215.4, XKR6, FAM167A, FDFT1, CTSB,
ENSG00000255144, AC107918.6, ENSG00000255016, FAM86B1, AC145124.1, ENSG00000284724, VPS51P19, ENSG00000254917, LONRF1, TRMT9B, RNU6-842P, TUSC3, VPS37A, CNOT7, MTMR7, PDGFRL, MTUS1, PCM1, ENSG00000245281, NAT1, SH2D4A, CSGALNACT1-AS1, INTS10, LPL, ATP6V1B2,
LOC124901902, XPO7, NPM2, DMTN, HR, BMP1, AC105206.1, SLC39A14, AC087854.1, SORBS3, C8orf58, CCAR2, BIN3, AC105046.2, PEBP4-AS1, RHOBTB2-AS1, LOC254896, ENSG00000284956, ENSG00000253930, TNFRSF10A, AC100861.2, CHMP7, R3HCC1, LOXL2, LOC105379327,
SLC25A37, NKX3-1, AC012574.1, ENSG00000254002, ADAM28, ENSG00000287185, DOCK5, KCTD9, CDCA2, ENSG00000289357, ENSG00000253100, RNA5SP258, BNIP3L, SDAD1P1, RPLP1P9, ADRA1A, TRIM35, PTK2B, ENSG00000289323, MIR3622B, MIR3622A, CCDC25, MIR4287, PNOC, AC021678.2,
ZNF395, RNU6-178P, AC025871.3, AC025871.2, EXTL3, EXTL3-AS1, AC108449.3, AC108449.1, KIF13B, AC084262.1, LOC107986935, LEPROTL1, ENSG00000289334, RBPMS-AS1, GTF2E2, TEX15, WRN, PURG, NRG1, POFUT3, MAK16, TTI2, SNORD13, RNF122, DUSP26,
ENSG00000253569, ENSG00000254320, LINC01605, AC137579.1, ZNF703, ENSG00000253181, ERLIN2, LOC102723701, PLPBP, ADGRA2, RAB11FIP1, ADRB3, ENSG00000285880, EIF4EBP1, AC084024.1, RNU6-988P, STAR, BAG4, LSM1, DDHD2, NSD3, LETM2, LINC03042, TACC1, AC067817.1,
AC067817.2, PLEKHA2, HTRA4, ADAM32, GOLGA7, GINS4, NKX6-3, AC113133.1, MIR486-1, MIR486-2, ENSG00000271938, ENSG00000289603, AP3M2, AC103724.3, IKBKB, IKBKB-DT, VDAC3, SMIM19, SLC20A2, RNF170, MIR4469, ENSG00000254673, POMK, ENSG00000254198, ENSG00000253884,
ENSG00000255166, ENSG00000234713, ENSG00000276685, ENSG00000254348, AC120036.4, SPIDR, ENSG00000290028, ENSG00000253330, UBE2V2, ENSG00000289275, ENSG00000224594, ENSG00000279881, LOC101929268, ENSG00000253688, ENSG00000253455, ENSG00000253702, CLXN, ENSG00000233109, SNTG1, PCMTD1, ENSG00000228801, RB1CC1, NPBWR1, ENSG00000206144, ENSG00000253667,
MRPL15, LOC105375840, ENSG00000274310, RP1, XKR4, LYN, SNORA1B, RN7SL798P, CHCHD7, PLAG1, SDR16C5, PENK, PENK-AS1, ENSG00000253541, BPNT2, LINC01606, LOC101929488, AC104350.1, ENSG00000250031, SDCBP, NSMAF, TOX-DT, TOX, ENSG00000278428, ENSG00000251396,
RAB2A, AC068389.3, CHD7, ENSG00000255397, AC022182.2, ASPH, ENSG00000237810, NKAIN3, YTHDF3, ENSG00000270673, MIR124-2HG, ENSG00000253800, MTFR1, ENSG00000272192, DNAJC5B, ENSG00000285655, ADHFE1, ENSG00000285791, AC009879.4, VCPIP1, C8orf44-SGK3, MCMDC2, ENSG00000245910, ARFGEF1, ARFGEF1-DT,
SLCO5A1, SLCO5A1-AS1, ENSG00000247570, RNY3P14, NCOA2, LACTB2, XKR9, ENSG00000285579, TRPA1, KCNB2, ENSG00000254213, RDH10-AS1, AC111149.1, ENSG00000254273, ENSG00000254105, UBE2W, ENSG00000258677, ENSG00000286113, GYG1P1, TMEM70, JPH1, GDAP1, AC103952.1, CASC9, HNF4G,
PKIA, ZC2HC1A, ENSG00000286675, IL7, ENSG00000285744, STMN2, HEY1, LINC01607, LOC101927040, AC009686.2, TPD52, RPL13AP18, AC034114.2, RPS5P5, ENSG00000253237, AC009812.1, AC009812.3, ZNF704, FABP5, ENSG00000290914, IMPA1, ZFAND1, LINC02235, AC011773.1, RBIS,
CA13, ENSG00000258256, CA3, CA2, ENSG00000253549, PSKH2, ENSG00000254088, CPNE3, RMDN1, MIOXP1, MMP16, ENSG00000253553, ENSG00000250962, ENSG00000275103, RNU6-925P, DECR1, TMEM64, LOC124906712, ENSG00000254182, NECAB1, ENSG00000233778, CIBAR1, CIBAR1-DT, RBM12B, RBM12B-DT,
RBM12B-AS1, AC084346.1, ENSG00000251234, GEM, RAD54B, AC023632.5, LOC100286997, ESRP1, ENSG00000261437, DPY19L4, AP003692.1, AC068189.2, MIR3150BHG, MIR3150A, MIR3150B, PLEKHF2, AC012339.1, GDF6, MTERF3, PTDSS1, CPQ, AP003117.1, TSPYL5, MTDH, AP002982.2,
ENSG00000270682, SNORA72, ENSG00000245970, RPL30, ENSG00000288752, ERICH5, POP1, STK3, ENSG00000253415, MRPL57P7, OSR2, VPS13B-DT, VPS13B, ENSG00000235683, ENSG00000253912, SPAG1, ENSG00000289284, PABPC1, ENSG00000202360, ZNF706, GRHL2, NCALD, RNU6ATAC8P, ENSG00000271612, LOC101927245,
ENSG00000250684, ENSG00000253385, AZIN1, ENSG00000289653, ATP6V1C1, AP003550.1, CTHRC1, SLC25A32, DCAF13, ENSG00000285982, AC012564.1, ZFPM2, AC103853.2, RPL12P24, ENSG00000251003, OXR1, AP000428.1, ENSG00000253228, RSPO2, AC087620.1, EMC2, TMEM74, LOC101927413, EBAG9, EBAG9UORF,
SYBU, ENSG00000248050, AC027451.1, AC055788.1, RAD21, RAD21-AS1, MIR3610, MED30, EXT1, SAMD12, ENSG00000281641, TAF2, AP005717.2, ENSG00000279347, ENSG00000244642, DEPTOR, COL14A1, MTBP, MRPL13, HAS2, AC108136.1, ZHX2, ENSG00000272384, AC104316.2, TBC1D31,
SACK1A, ENSG00000253258, MIR4663, C8orf76, NTAQ1, LOC124902105, FAM91A1, AC090753.1, ENSG00000237586, TYW2, RNF139, RNF139-DT, MTSS1, LINC00964, LOC105375743, ZNF572, SQLE, SQLE-DT, WASHC5-AS1, NSMCE2, WASHC5, ENSG00000253111, LRATD2, ENSG00000253438, CASC11,
PVT1, LINC02912, RNVU1-32, ENSG00000229140, AC022973.5, CYRIB, ENSG00000253720, RNU7-181P, ENSG00000200304, ASAP1, EFR3A, DNAAF11, PTCSC1, NDRG1, ZFAT-AS1, ENSG00000276140, ENSG00000277732, ZFAT, AC083843.2, ENSG00000289405, KHDRBS3, AC040914.1, ZYXP1, COL22A1, C8orf17,
ENSG00000289741, PEG13, CHRAC1, ENSG00000280326, RNA5SP278, DENND3-AS1, SLC45A4, AC011676.1, SLC45A4-AS1, ENSG00000254197, PTP4A3, LOC124900270, ENSG00000232722, LOC101928087, JRK, THEM6, LNCOC1, AC108002.1, LYPD2, ENSG00000253196, LYNX1, LYNX1-SLURP2, ENSG00000291308, LY6L, GPIHBP1,
ZFP41, ENSG00000264668, GLI4, ENSG00000272172, ZNF696, TOP1MT, LINC02990, ZC3H3, RN7SKP175, AC067930.8, GSDMD, MROH6, ENSG00000255050, AC067930.1, PYCR3, ENSG00000181097, CCDC166, MAPK15, AC105219.2, MIR4664, IQANK1, ENSG00000254973, PUF60, ENSG00000287222, AC234917.2,
NRBP2, EPPK1, PARP10, GRINA, OPLAH, EXOSC4, AC109322.1, MIR6847, ENSG00000290230, GPAA1, WDR97, HGH1, MROH1, MIR6848, DGAT1, FBXL6, CPSF1, AC233992.3, SLC39A4, ENSG00000232600, ZFTRAF1, AC084125.1, TMEM276-ZFTRAF1, GPT, SLC33A2,
AC084125.4, RECQL4, LRRC14, LRRC24, C8orf82, ARHGAP39, ENSG00000290885, ZNF517, ZNF7, COMMD5, ZNF250, ZNF16, ZNF252P, C8orf33, KANK1, DMRT3, SMARCA2, SLC1A1, JAK2, INCR1, BRD10, MIR4665, ENSG00000289185, ENSG00000288876, AL137017.1,
ENSG00000215237, ENSG00000291185, CNTLN, SAXO1, RRAGA, DENND4C, ACER2, AL391834.3, ENSG00000231909, MLLT3, FOCAD, FOCAD-AS1, MTAP, ENSG00000264545, CDKN2A, CDKN2B-AS1, AL449423.1, ELAVL2, AL161628.1, CAAP1, IFT74, PLAA, MOB3B, ENSG00000285103, C9orf72,
CTAGE12P, ENSG00000215210, NDUFB6, TAF1L, DNAJA1, APTX, RNU4ATAC15P, SPINK4, NFX1, AQP7, LOC105376020, NOL6, SUGT1P1, UBE2R2, UBE2R2-AS1, UBAP1, NUDT2, KIF24, SPMIP6, ENHO, CNTFR, SIGMAR1, GALT, ENSG00000258728, IL11RA,
CCL27, AL589645.1, DNAJB5, DNAJB5-DT, FANCG, STOML2, CIMIP2B, CCDC107, RMRP, RN7SL22P, TPM2, MIR6852, CREB3, TLN1, AL133410.2, ENSG00000213866, RECK, GNE, RNF38, AL512604.3, EBLN3P, LOC105376034, ZCCHC7, GRHPR, ENSG00000187988,
POLR1E, FBXO10, ENSG00000256966, TOMM5, FRMPD1, TRMT10B, DCAF10, ENSG00000232454, SLC25A51, RNU7-124P, LOC124900277, ALDH1B1, ENSG00000215165, ENSG00000180071, ENSG00000204860, ENSG00000237557, LOC107984035, ENSG00000278077, ENSG00000288225, ENSG00000276412, FKBP4P6, ENSG00000277737, LOC102724904, RNA5SP283, LINC01410,
AL512625.3, ENSG00000184523, ENSG00000232815, PABIR1, FXN, ENSG00000285130, ENSG00000270236, APBA1, AL162412.1, SMC5, ENSG00000268364, ENSG00000289159, TRPM3, CEMIP2, ENSG00000236060, ENSG00000224825, CARNMT1, NMRK1, OSTF1, RFK, GCNT1, FOXB2, VPS13A, VPS13A-AS1, GNAQ,
ENSG00000233457, PSAT1, TLE4, RNU6-1035P, ENSG00000290551, FRMD3, KIF27, AGTPBP1, ENSG00000213711, GAS1, GAS1RR, LINC02872, DAPK1, SEMA4D, GADD45G, ENSG00000285907, LOC101927847, OR7E108P, AL162585.1, ENSG00000289123, NFIL3, RPL21P82, HSPE1P22, ENSG00000290644, BEND3P2,
PRSS47P, ENSG00000290645, IARS1, IPPK, RPL21P86, BICD2, EEF1DP2, ZNF484, ENSG00000226668, ENSG00000291169, ALOX15P2, FGD3, NINJ1, ENSG00000204352, ENSG00000290685, FAM120AOS, ENSG00000289031, PHF2, MIR548AU, MIR4291, ZNF169, LINC02603, LOC100421692, FBP1, MIR2278,
MIR6081, MIR23B, MIR3074, MIR27B, MIR24-1, ENSG00000213761, AL161729.2, AL161729.1, AL354861.2, EIF4BP3, RNU6-1160P, ENSG00000238251, ZNF367, AL133477.2, HABP4, PRXL2C, AL589843.1, ZNF510, CTSV, GAS2L1P2, ENSG00000213612, SUGT1P4-STRA6LP-CCDC180, CCDC180, MIR1302-8, ENSG00000228957,
TMOD1, AL162385.2, PTCSC2, FOXE1, TRIM14, TBC1D2, COL15A1, ENSG00000270412, LOC105376174, RN7SL794P, AL359710.1, STX17, ENSG00000255145, AL358937.1, ENSG00000234709, RPS2P35, MSANTD3-TMEFF1, TMEFF1, ACTG1P19, ZNF189, MRPL50, GRIN3A, ENSG00000289079, LOC100128906, OR13C3,
ENSG00000290765, NIPSNAP3A, NIPSNAP3B, ABCA1, AL359182.1, CT70, FKTN, FKTN-AS1, TMEM38B, ENSG00000228366, ENSG00000228948, RNA5SP292, RAD23B, AL359552.1, ENSG00000289987, KLF4, RNA5SP293, ACTL7B, ACTL7A, RNU6-984P, RNU6-1039P, PTGR1, GNG10, ENSG00000224067, MIR4668,
SUSD1, RN7SL57P, KIAA1958, ENSG00000230185, INIP, SNX30, RNF183, WDR31, ALAD, PDCD2P1, AKNA, AL138895.1, WHRN, ATP6V1G1, PAPPA, AL137024.1, PSMD5, PHF19, TRAF1, RAB14, AL513122.2, STOM, LOC102723324, GGTA1, DAB2IP,
TTLL11, PTGS1, AL162424.1, OR5C1, OR1K1, PDCL, RC3H2, ZBTB6, RABGAP1, ENSG00000286718, MIR600, MIR600HG, CRB2, MIR601, MIR7150, LHX2, AC006450.1, NEK6, PSMB7, ADGRD2, ENSG00000231744, ENSG00000236643, ARPC5L, ENSG00000289285, GOLGA1,
FXNP2, RABEPK, HSPA5, HSPA5-DT, ENSG00000214593, ENSG00000287782, MAPKAP1, PBX3, ENSG00000229582, AL356309.2, LMX1B, LMX1B-DT, RALGPS1, DENRP4, ZNF79, LRSAM1, RPL12, NIBAN2, STXBP1, AL162426.1, MIR3911, PTRH1, TOR2A, SH2D3C, AL162586.2,
CDK9, MIR3960, MIR2861, ENG, ST6GALNAC6, ST6GALNAC6-1, ST6GALNAC4, LOC124902280, EEIG1, SLC25A25, PTGES2, PTGES2-DT, DNM1, MIR199B, MIR3154, TMSB4XP4, CERCAM, ODF2-AS1, RNU7-171P, AL356481.2, AL356481.3, PKN3, ZER1, TBC1D13, ENDOG,
SPOUT1, PHYHD1, ENSG00000251184, NUP188, DOLK, AL158151.4, ENSG00000204055, ENSG00000179082, ENSG00000226355, AL391056.2, C9orf50, ENSG00000234789, PTGES, TOR1B, C9orf78, USP20, MIR6855, ENSG00000224988, FNBP1, AL136141.1, GPR107, ENSG00000289226, RN7SL665P, FUBP3, RPL19P15,
EXOSC2, ABL1, AIF1L, ENSG00000285287, ENSG00000289000, ENSG00000288841, SNORD62A, AL358781.1, POMT1, UCK1, RN7SL328P, RAPGEF1, SETX, CFAP77, BARHL1, GTF3C4, DDX31, MIR6877, CEL, RALGDS, ENSG00000204031, MED22, SURF1, SURF2, SURF4,
STKLD1, REXO4, ADAMTS13, CACFD1, ADAMTSL2, DBH, DBH-AS1, VAV2, LOC100130548, BRD3, ENSG00000273249, LOC101928384, RXRA, COL5A1, ENSG00000204011, LOC124902301, ENSG00000279935, OLFM1, AL390778.1, PPP1R26, MRPS2, PIERCE1, PAEP, PAEPP1, ENSG00000290889,
UBAC1, NACC2, TMEM250, LOC107987142, QSOX2, CR392000.2, CCDC187, DKFZP434A062, DNLZ, PMPCA, ENTR1, INPP5E, C9orf163, AL592301.1, EGFL7, AGPAT2, DIPK1B, SNHG7, SNORA17A, SNORA17B, ENSG00000281808, ENSG00000274356, LCN10, ENSG00000204003, LCN6,
LCN8, TMEM141, ENSG00000272896, CCDC183, ENSG00000272679, ENSG00000273066, RABL6, EDF1, TRAF2, MIR4479, ENSG00000213590, AL807752.5, FBXW5, C8G, CLIC3, LINC02908, NPDC1, AL807752.3, UAP1L1, MAN1B1, MAN1B1-DT, LRRC26, ENSG00000261793, SSNA1, ANAPC2,
TPRN, TMEM203, NDOR1, RNF229, RNF208, RNF224, TUBB4B, CIMIP2A, TOR4A, NRARP, EXD3, NOXA1, MIR7114, PNPLA7, MRPL41, ZMYND19, ENSG00000283411, ENSG00000233998, ENSG00000255585, MIR602, CACNA1B, CACNA1B-AS2, ENSG00000290588, ENSG00000278130, ENSG00000290585,
PLCXD1, CD99P1, MIR6089, LINC03112, ARHGAP6, MSL3, ENSG00000282840, TMSB4X, TCEANC, OFD1, TRAPPC2, GEMIN8, MOSPD2, FANCB, ENSG00000289237, NHS, PPEF1, PHKA2, ENSG00000286724, PDHA1, RPS6KA3, ACOT9, KLHL15, EIF2S3, POLA1,
ARX, MAGEB2, ENSG00000238123, BCOR, ENSG00000288856, RNU7-164P, ENSG00000223714, NYX, CASK, KDM6A, ZNF674-AS1, ZNF674, SLC9A7, JADE3, NDUFB11, RBM10, CDK16, USP11, ZNF41, ENSG00000196741, TIMP1, ELK1, ZNF182, SPACA5, SSX13P,
ENSG00000233139, PORCN, PORCN-DT, TBC1D25, RBM3, AC115618.1, WDR13, HDAC6, PIM2, OTUD5, RNU6-722P, ENSG00000288908, KCND1, RN7SL262P, ENSG00000289245, MAGIX, ENSG00000279422, PRICKLE3, SYP, PPP1R3F, ENSG00000286181, ENSG00000290184, USP27X-DT, USP27X, GSPT2,
GPR173, TSPYL2, KDM5C, SMC1A, RIBC1, HUWE1, PHF8, WNK3, MAGED2, KLF8, UBQLN2, SPIN3, SPIN4, LAS1L, STARD8, PJA1, IGBP1, FOXO4, NONO, PIN4, ERCC6L, CITED1, PHKA1, JPX, ENSG00000274430,
ENSG00000276784, FTX, ENSG00000277922, RLIM, ENSG00000232332, ITM2A, POF1B, CALM1P1, ENSG00000231643, TIMM8A, ARMCX3, ZMAT1, GPRASP2, ARMCX5-GPRASP2, TCEAL8, SLC25A53, RADX, TBC1D8B, RBM41, TSC22D3, NCBP2L, COL4A5, COL4A6, ACSL4, ENSG00000289365,
AMMECR1, ALG13, AMOT, PLS3, PLS3-AS1, ENSG00000228532, WDR44, DOCK11, ZCCHC12, LONRF3, ENSG00000227864, SLC25A5, SLC25A5-AS1, STEEP1, UBE2A, MIR766, SEPTIN6, ENSG00000279601, RPL39, LOC107985694, UPF3B, TMEM255A, C1GALT1C1, XIAP, SMARCA1,
ELF4, ARHGAP36, LINC01201, GPC4, GPC3-AS1, LINC00629, MOSPD1, RTL8B, CT45A1, SAGE1, CT45A10, ENSG00000231513, FHL1, RBMX, FGF13, ATP11C, MAGEC1, IDS, EOLA1, ENSG00000241489, EOLA1-DT, TMEM185A, MAGEA8, ENSG00000230899, VMA21,
AF274853.1, GABRE, MAGEA1, ENSG00000063587, PNCK, SLC6A8, BCAP31, ABCD1, ENSG00000232725, PDZD4, ARHGAP4, RENBP, TMEM187, RPL10, ATP6AP1, ATP6AP1-DT, PLXNA3, LAGE3, IKBKG, G6PD, MPP1, ENSG00000229237, DPH3P2, DUX4L18

Transcription factor: WT1 (WT1 transcription factor)
